Relations of Homo sapiens POPDC2 in curated interaction databases, through Pathway Commons

POPDC2 interacts with AAAS (BioGRID) [PMID 26186194]; ADCY3 (BioGRID) [PMID 26186194]; ADCY9 (BioGRID) [PMID 26186194]; ANK2 (BioGRID) [PMID 26186194, 33961781]; ANO6 (BioGRID) [PMID 26186194, 33961781]; APP (BIND); ATF2 (BIND) [PMID 15546613]; ATP11C (BioGRID) [PMID 26186194]; ATP13A2 (BioGRID) [PMID 26186194]; BTG2 (IntAct) [PMID 18337750]; C17orf49 (BioGRID) [PMID 26186194]; CEBPA (BIND) [PMID 15588942]; CEBPD (BIND) [PMID 15588942]; CEBPE (BIND) [PMID 15588942]; CREBBP (BIND) [PMID 15619633]; DHRS7 (BioGRID) [PMID 26186194]; DNMT1 (BIND) [PMID 15688037]; DNMT3A (BIND) [PMID 15688037]; DNMT3B (BIND) [PMID 15688037]; DSG4 (IntAct/BioGRID) [PMID 28514442]; E2F1 (BIND) [PMID 10766737, 11799067]; E2F2 (BIND) [PMID 10766737]; E2F3 (BIND) [PMID 10766737]; E2F4 (BIND) [PMID 10766737, 11799067, 15525513, 15782160]; ELP3 (BIND) [PMID 15616580].
POPDC2 interacts with GHDC (BioGRID) [PMID 26186194]; H3-4 (BIND) [PMID 15619633, 16025112]; H4C1 (BIND) [PMID 15688037]; H4C11 (BIND) [PMID 15688037]; H4C12 (BIND) [PMID 15688037]; H4C13 (BIND) [PMID 15688037]; H4C14 (BIND) [PMID 15688037]; H4C15 (BIND) [PMID 15688037]; H4C16 (BIND) [PMID 15688037]; H4C2 (BIND) [PMID 15688037]; H4C3 (BIND) [PMID 15688037]; H4C4 (BIND) [PMID 15688037]; H4C5 (BIND) [PMID 15688037]; H4C6 (BIND) [PMID 15688037]; H4C8 (BIND) [PMID 15688037]; H4C9 (BIND) [PMID 15688037]; HDAC1 (BIND) [PMID 15619633, 15688037]; HDAC2 (BIND) [PMID 15619633]; HDAC3 (BIND) [PMID 15619633]; HDAC4 (BIND) [PMID 15619633]; HDAC5 (BIND) [PMID 15619633]; HES1 (BIND) [PMID 15546612]; JUN (BIND) [PMID 15546613]; KAT2B (BIND) [PMID 15616580]; KRT25 (BIND) [PMID 15546612].
POPDC2 interacts with LRRC15 (IntAct/BioGRID) [PMID 28514442]; LRRC8A (BioGRID) [PMID 26186194]; LRRC8C (BioGRID) [PMID 26186194, 33961781]; MECP2 (BIND) [PMID 14633992]; PCNX3 (BioGRID) [PMID 26186194]; PIAS2 (BIND) [PMID 15580267]; PIGO (BioGRID) [PMID 26186194]; POLR2A (BIND) [PMID 15546612]; RBL2 (BIND) [PMID 15525513]; RBPJ (BIND) [PMID 15546612]; REST (BIND) [PMID 15035981]; RHBDD3 (BioGRID) [PMID 26186194, 33961781]; SLC12A7 (BioGRID) [PMID 26186194]; SLC12A9 (BioGRID) [PMID 26186194, 33961781]; SMARCA4 (BIND) [PMID 15035981, 15616580]; SMARCA5 (BIND) [PMID 15616580]; SMARCC2 (BIND) [PMID 15035981]; SOAT1 (BioGRID) [PMID 26186194]; SP1 (BIND) [PMID 15619633]; SP3 (BIND) [PMID 15619633]; SUPT16H (BIND) [PMID 15546612]; TPCN1 (BioGRID) [PMID 26186194, 33961781]; VANGL2 (BioGRID) [PMID 26186194].